GAD Gene-Disease Associations
Organism: Homo sapiens
Source: Harmonizome
Gene-disease associations curated from genetic association studies

HMOX1 (apoplexy; dyslipidemias; stroke; disease cluster belonging to disease group unknown (Genetic Association Database))
APOB, APOE (coronary disease; diabetes complications; hypercholesterolemia; hypertension; myocardial infarction; disease cluster belonging to disease group cardiovascular (Genetic Association Database))
JAK1, MPL (myeloproliferative disorders; philadelphia chromosome; polycythemia vera; primary myelofibrosis; thrombocythemia, essential; thrombocythemia, hemorrhagic; disease cluster belonging to disease group unknown (Genetic Association Database))
IL1B (carcinoma, hepatocellular; hepatitis c, chronic; lcc - liver cell carcinoma; liver cirrhosis; disease cluster belonging to disease group cancer (Genetic Association Database))
APOE (alzheimer disease; cadaver; disease cluster belonging to disease group neurological (Genetic Association Database))
CYP1A1, CYP1A2, CYP2A6, CYP2E1, GSTM1, NAT2 (carcinoma, hepatocellular; liver diseases; liver neoplasms; disease cluster belonging to disease group cancer (Genetic Association Database))
DRD4 (obesity; affective disorder; disease cluster belonging to disease group metabolic (Genetic Association Database))
TGFB1, TNF (inflammation; insulin resistance; kidney diseases; disease cluster belonging to disease group unknown (Genetic Association Database))
CALCA (bone density; bone responsiveness; disease cluster belonging to disease group metabolic (Genetic Association Database))
ABO (brain ischemia; intracranial hemorrhages; myocardial infarction; stroke; venous thrombosis; disease cluster belonging to disease group cardiovascular (Genetic Association Database))
EPHX2 (calcinosis; carotid artery diseases; coronary artery disease; diabetes mellitus, type 2;; disease cluster belonging to disease group unknown (Genetic Association Database))
HLA-DQB1 (cardiac sarcoidosis)
HBA1 (alpha thalassemia; alpha-thalassemia; disease cluster belonging to disease group unknown (Genetic Association Database))
FCGR1A, FCGR2A, FCGR2B, FCGR3A, FCGR3B (lupus erythematosus; nephrotic syndrome; agranulocytosis, drug induced; disease cluster belonging to disease group immune (Genetic Association Database))
AR (bone mass; osteoporotic fractures; disease cluster belonging to disease group metabolic (Genetic Association Database))
SLC11A1 (mycobacterium infections, atypical; skin ulcer; disease cluster belonging to disease group unknown (Genetic Association Database))
HFE, TFRC (hemochromatosis; leukemia; disease cluster belonging to disease group cancer (Genetic Association Database))
BRAF, KRAS, PIK3CA, TIMP1, TYMS (rectal cancer; A colorectal cancer that is located_in the rectum. (Human Disease Ontology, DOID_1993))
PON1, PON2 (bone mineral density (bmd); disease cluster belonging to disease group metabolic (Genetic Association Database))
LTA, TNF (respiratory distress syndrome, acute; disease cluster belonging to disease group unknown (Genetic Association Database))
CYP1A2, DRD4 (clozapine, response to; disease cluster belonging to disease group pharmacogenomic (Genetic Association Database))
DRD4, SLC6A4 (financial risk taking; disease cluster belonging to disease group psych (Genetic Association Database))
F7, FGB (myocardial infarct; lipoprotein; obesity; disease cluster belonging to disease group cardiovascular (Genetic Association Database))
APOE, ESR1 (hyperlipidemias; myocardial infarction; disease cluster belonging to disease group metabolic (Genetic Association Database))
TNF (helicobacter pylori caga subtype infection; disease cluster belonging to disease group infection (Genetic Association Database))
TP53 (meningeal neoplasms; meningioma; neurofibromatosis 2; disease cluster belonging to disease group cancer (Genetic Association Database))
MEFV (crohn disease; crohn's disease; familial mediterranean fever; disease cluster belonging to disease group immune (Genetic Association Database))
NOS3 (hypnotizability-dependent vascular response to nociceptive stimulation; disease cluster belonging to disease group cardiovascular (Genetic Association Database))
CNR1 (dyslipidemias; insulin resistance; obesity; disease cluster belonging to disease group metabolic (Genetic Association Database))
HLA-DPB1, HLA-DQB1, HLA-DRB1 (cytokine response to measles vaccine; disease cluster belonging to disease group immune (Genetic Association Database))
